juvenile hormone mediated signaling pathway (GO:0035626)
Drosophila melanogaster, FlyEnrichr library GO Biological Process GeneRIF Predicted zscore

Set type: genes predicted for the term from their co-expression with genes already linked to it

Genes (35):
EcR, Sxl, tay, fs(1)h, Wnt5, Pc, crb, jing, PlexA, zld, wde, brat, kis, spen, seq, chif, Asx, cno, dlp, ewg, shg, sdk, AGO1, chn, Ptp69D,
pyd, ed, N, mahe, PlexB, psq, DCP2, Set8, S, CtBP
